Organism: Aspergillus nidulans FGSC A4
Source: Gene Ontology annotations
Aspect: biological process
Evidence codes: IBA biological aspect of ancestor

Genes annotated directly (1):
- ANIA_05980 (Rtr1/RPAP2 family protein phosphatase): involved in, IBA

Further genes annotated to more specific terms (1):
ANIA_00321

GO term: snRNA transcription
The synthesis of small nuclear RNA (snRNA) from a DNA template.
Identifier: GO:0009301
Parent terms: is a DNA-templated transcription; is a snRNA metabolic process
Child terms with annotated genes: snRNA transcription by RNA polymerase III (1)
